GO Molecular Function Annotations 2015
Organism: Homo sapiens
Source: Harmonizome

LRAT (phosphatidylcholine-retinol o-acyltransferase activity; Catalysis of the reaction: retinol-[cellular-retinol-binding-protein] + phosphatidylcholine = retinyl-ester-[cellular-retinol-binding-protein] + 2-acylglycerophosphocholine. (Gene Ontology, GO_0047173))
NAXE (nadhx epimerase activity; Catalysis of the reaction: (R)-NADHX = (S)-NADHX. (Gene Ontology, GO_0052856))
AKR1C3, AKR1D1, SRD5A1, SRD5A2, SRD5A3 (enone reductase activity; Catalysis of the reaction: an enone + NADPH + H+ = a ketone + NADP+. (Gene Ontology, GO_0035671))
C5AR1, CD14, CR1 (opsonin receptor activity; Combining with an opsonin and transmitting the signal from one side of the membrane to the other to initiate a change in cell activity. (Gene Ontology, GO_0001847))
GPR143 (l-dopa binding; Interacting selectively and non-covalently with L-DOPA, the modified amino acid (2S)-2-amino-3-(3,4-dihydroxyphenyl)propanoic acid. (Gene Ontology, GO_0072544))
SPR (sepiapterin reductase activity; Catalysis of the reaction: 7,8-dihydrobiopterin + NADP+ = sepiapterin + NADPH + H+. (Gene Ontology, GO_0004757))
TRNT1 (trna adenylyltransferase activity; Catalysis of the reaction: ATP + tRNA(n) = diphosphate + tRNA(n+1). (Gene Ontology, GO_0004810))
ACMSD (aminocarboxymuconate-semialdehyde decarboxylase activity; Catalysis of the reaction: 2-amino-3-carboxymuconate 6-semialdehyde + H(+) = 2-aminomuconate 6-semialdehyde + CO(2). (Gene Ontology, GO_0001760))
NUDT16 (didp diphosphatase activity; Catalysis of the reaction: dIDP + H2O = dIMP + phosphate. (Gene Ontology, GO_0097383))
CYP3A4 (taurochenodeoxycholate 6alpha-hydroxylase activity; Catalysis of the reactions: taurochenodeoxycholate + NADPH + H+ + O2 = taurohyocholate + NADP+ + H2O, and lithocholate + NADPH + H+ + O2 = hyodeoxycholate + NADP+ + H2O. (Gene Ontology, GO_0033780))
PIPOX (l-pipecolate oxidase activity; Catalysis of the reaction: L-pipecolate + O(2) = 2,3,4,5-tetrahydropyridine-2-carboxylate + H(2)O(2) + H(+). Delta1-piperideine-6-carboxylate is also known as 2,3,4,5-tetrahydropyridine-2-carboxylate. (Gene Ontology, GO_0050031))
CYP17A1 (steroid 17-alpha-monooxygenase activity; Catalysis of the reaction: a steroid + AH2 + O2 = a 17a-hydroxysteroid + A + H2O. (Gene Ontology, GO_0004508))
ABCE1, RNH1, TMBIM6 (ribonuclease inhibitor activity; Stops, prevents or reduces the activity of a ribonuclease, any enzyme that catalyzes the hydrolysis of phosphodiester bonds in chains of RNA. (Gene Ontology, GO_0008428))
METTL1, WDR4 (trna (guanine-n7-)-methyltransferase activity; Catalysis of the reaction: S-adenosyl-L-methionine + tRNA = S-adenosyl-L-homocysteine + tRNA containing N7-methylguanine. (Gene Ontology, GO_0008176))
POR (iron-cytochrome-c reductase activity; Catalysis of the reaction: ferrocytochrome c + Fe3+ = ferricytochrome c + Fe2+. (Gene Ontology, GO_0047726))
VARS1, VARS2 (valine-trna ligase activity; Catalysis of the reaction: L-valine + ATP + tRNA(Val) = L-valyl-tRNA(Val) + AMP + diphosphate + 2 H(+). (Gene Ontology, GO_0004832))
CCR1 (chemokine (c-c motif) ligand 7 binding; Interacting selectively and non-covalently with chemokine (C-C motif) ligand 7. (Gene Ontology, GO_0035717))
GALR1, GALR2, GALR3 (galanin receptor activity; Combining with galanin to initiate a change in cell activity. (Gene Ontology, GO_0004966))
MSRB1 (methionine-r-sulfoxide reductase activity; Catalysis of the reaction: L-methionine R-oxide + thioredoxin = L-methionine + thioredoxin disulfide; can act on free oxidized methionine with specificity for the R enantiomer; does not act on oxidized methionine in peptide linkage. Thioredoxin disulfide is the oxidized form of thioredoxin. (Gene Ontology, GO_0070191))
AMBN, AMELX, AMELY, STATH, TUFT1 (structural constituent of tooth enamel; The action of a molecule that contributes to the structural integrity of tooth enamel. (Gene Ontology, GO_0030345))
FICD, MOCS3 (protein adenylyltransferase activity; Catalysis of the reaction: ATP + protein = diphosphate + adenylyl-protein; mediates the addition of an adenylyl (adenosine 5'-monophosphate; AMP group) to specific residues of target proteins. (Gene Ontology, GO_0070733))
HLCS (biotin-[methylmalonyl-coa-carboxytransferase] ligase activity; Catalysis of the reaction: ATP + biotin + apo-(methylmalonyl-CoA:pyruvate carboxytransferase) = AMP + diphosphate + (methylmalonyl-CoA:pyruvate carboxytransferase). (Gene Ontology, GO_0004079))
LTA4H (leukotriene-a4 hydrolase activity; Catalysis of the reaction: H(2)O + leukotriene A(4) = leukotriene B(4). (Gene Ontology, GO_0004463))
TLR2 (triacyl lipopeptide binding; Interacting selectively and non-covalently with a lipopeptide containing a nonprotein moiety consisting of three acyl groups. (Gene Ontology, GO_0042497))
GFUS (gdp-4-dehydro-d-rhamnose reductase activity; Catalysis of the reaction: GDP-6-deoxy-D-mannose + NAD(P)+ = GDP-4-dehydro-6-deoxy-D-mannose + NAD(P)H + H+. In the reverse reaction, a mixture of GDP-D-rhamnose and its C-4 epimer is formed. (Gene Ontology, GO_0042356))
ATG12, ATG3, ATG5 (atg8 ligase activity; Catalysis of the covalent attachment of the ubiquitin-like protein Atg8 to substrate molecules; phosphatidylethanolamine is a known substrate. (Gene Ontology, GO_0019776))
NANS (n-acetylneuraminate synthase activity; Catalysis of the reaction: phosphoenolpyruvate + N-acetyl-D-mannosamine + H2O = phosphate + N-acetylneuraminate. (Gene Ontology, GO_0050462))
TPH1, TPH2 (tryptophan 5-monooxygenase activity; Catalysis of the reaction: L-tryptophan + tetrahydrobiopterin + O2 = 5-hydroxy-L-tryptophan + 4-alpha-hydroxytetrahydrobiopterin + H2O. (Gene Ontology, GO_0004510))
COQ3 (3-demethylubiquinone-n 3-o-methyltransferase activity; Catalysis of the reaction: S-adenosyl-L-methionine + 3-demethylubiquinone-n = S-adenosyl-L-homocysteine + ubiquinone-n. (Gene Ontology, GO_0061542))
STX1A (myosin head/neck binding; Interacting selectively and non-covalently with the head/neck region of a myosin heavy chain. (Gene Ontology, GO_0032028))
